# JNJ-38877605

Organism: Homo sapiens
Source: Probes & Drugs

Targets (6):
- MET (MET proto-oncogene, receptor tyrosine kinase): cellular pActivity 8.07
- NQO2 (N-ribosyldihydronicotinamide:quinone dehydrogenase 2): biochemical pActivity 6.49
- PDE3A (phosphodiesterase 3A): biochemical pActivity 5.4
- PDE3B (phosphodiesterase 3B): biochemical pActivity 5.4
- PIP4K2C (phosphatidylinositol-5-phosphate 4-kinase type 2 gamma): biochemical pActivity 6.5
- TPR (translocated promoter region, nuclear basket protein): cellular pActivity 8.07
